Gene list: MAPK9
Species: Homo sapiens
Database: Harmonizome dataset Pathway Commons Protein-Protein Interactions
Description: mitogen-activated protein kinase 9. The protein encoded by this gene is a member of the MAP kinase family. MAP kinases act as an integration point for multiple biochemical signals, and are involved in a wide variety of cellular processes such as proliferation, differentiation, transcription regulation and development. This kinase targets specific transcription factors, and thus mediates immediate-early gene expression in response to various cell stimuli. It is most closely related to MAPK8, both of which are involved in UV radiation induced apoptosis, thought to be related to the cytochrome c-mediated cell death pathway. This gene and MAPK8 are also known as c-Jun N-terminal kinases. This kinase blocks the ubiquitination of tumor suppressor p53, and thus it increases the stability of p53 in nonstressed cells. Studies of this gene's mouse counterpart suggest a key role in T-cell differentiation. Several alternatively spliced transcript variants encoding distinct isoforms have been reported. [provided by RefSeq, Sep 2008] (NCBI Entrez Gene Database, 5601)
Link: http://www.ncbi.nlm.nih.gov/gene/5601
Set type: interacting protein
Association: protein-protein associations from low-throughput or high-throughput protein-protein interaction data
Measurement: association by data aggregation

Genes (347):
AAK1, ABL1, ABL2, ACOX3, ACP5, ACTB, ACTN4, ACVR1, ACVR1B, ACVR2A, ACVR2B, ADAM28, ADCK1, ADK, AFF4, AHRR, ALDOA, ALPK3, ANAPC5, ANAPC7, ANP32A, ANXA2, AP2A1, AP2B1, AP2M1,
APLP2, APP, ARAF, ARRB1, ARRB2, ATAD3B, ATF2, ATF7, ATM, ATP5F1A, ATP5F1B, ATP5F1C, AURKA, AURKB, AZI2, BAD, BAZ1B, BCL10, BCL2, BCL2L1, BCL2L11, BCR, BDNF, BMP2K, BMPR1A,
BRAF, BRD3, BRD4, BTK, C2CD5, CAD, CALM1, CAMK2A, CAMK2B, CAMK2D, CAMK2G, CAMKK2, CASP3, CCNH, CD40, CD40LG, CDC25B, CDC25C, CDC42, CDC42BPA, CDK1, CDK12, CDK13, CDK2, CDK5,
CDK7, CDK9, CEP126, CEP44, CHRNA7, CLK1, CLU, COQ8A, CSK, CSNK1A1, CSNK1D, CSNK1E, CSNK1G3, CSNK2A1, CSNK2A2, CSNK2B, CTNNB1, DCK, DCTPP1, DCX, DDR1, DHX33, DOK1, DOK2, DUSP1,
DUSP10, DUSP16, DUSP19, DUSP4, DUSP8, DYRK1A, EEF2K, EGF, EGFR, EIF2AK1, EIF2AK4, EIF3J, ELK1, ELK3, EPHA2, EPHA7, EPHB1, EPHB2, EPHB4, FER, FGFR1, FLNA, FOS, FOXO4, FRK,
FRYL, FTH1, FYN, FZD2, G3BP1, GAK, GAPVD1, GFPT1, GPC3, GRAMD1A, GRB2, GSK3A, GSK3B, H3-3A, HCK, HDAC1, HDAC9, HIPK1, HMGCS1, HNRNPU, HRNR, HSF1, HSP90AB1, IFNG, IFNGR1,
IFNGR2, IGF1R, IKBKE, IL18, IL18R1, IL18RAP, IL2, IL2RA, IL2RB, IL2RG, INPPL1, INSR, IRF3, IRS1, JAK1, JAK2, JAK3, JDP2, JUN, JUNB, JUND, KIT, LAMA1, LCK, LIMK1,
LIMK2, LMAN2, LNX2, LSM14A, LYN, MACF1, MAGED1, MAP2K1, MAP2K2, MAP2K3, MAP2K4, MAP2K7, MAP3K1, MAP3K10, MAP3K11, MAP3K2, MAP3K3, MAP3K4, MAP3K7, MAP3K7CL, MAP4K2, MAP4K5, MAPK1, MAPK10, MAPK14,
MAPK3, MAPK6, MAPK8, MAPK8IP1, MAPK8IP2, MAPK8IP3, MAPKAPK5, MAPKBP1, MAPT, MARK1, MARK2, MARK3, MARK4, MELK, MFN2, MLLT1, MNAT1, MTOR, MYC, NCF1, NCK2, NEK11, NEK9, NFATC2, NFATC3,
NFATC4, NFE2L2, NGF, NGFR, NLK, NQO2, NR3C1, NTRK1, PAK1, PAK2, PAK3, PAK4, PDE4A, PDHA1, PDPK1, PDX1, PHKG2, PIP4K2C, PKMYT1, PKN1, PKN3, PLK4, PPP2CA, PPP2CB, PRKAA1,
PRKAA2, PRKAB1, PRKAB2, PRKCA, PRKCB, PRKCD, PRKCQ, PRKCZ, PRKD1, PRKD2, PRKDC, PSEN1, PTK2, PTK2B, PTK6, PTPN18, RAC1, RAC2, RACK1, RALA, RALB, RB1, RET, RIPK2, ROR2,
RPS6KA1, RPS6KA2, RPS6KA3, RPS6KA4, RPS6KB1, RRN3, RXRA, SACK1A, SEC13, SEC16A, SF3B4, SH3BP5, SH3RF1, SHC1, SIK2, SIK3, SLC6A4, SLK, SMAD2, SMAD3, SMPD1, SMPD2, SMPD3, SNCA, SORT1,
SPEG, SPTAN1, SRC, SRRM2, SSB, SSU72, STAT1, STAT3, STK16, STK25, STK4, SYK, TAB1, TANK, TAOK1, TAOK3, TBK1, TBKBP1, TEC, TESK2, TGFBR1, TMEM94, TMX1, TNFRSF14, TNIK,
TNK1, TNK2, TOB1, TP53, TRAF2, TRAF3, TRAF6, TTN, TUBA1B, TUSC2, TYK2, UBC, ULK3, WDR62, WEE1, WNT5A, XPNPEP1, XPO7, YES1, ZBTB25, ZFTRAF1, ZNF274
